Relations of Homo sapiens MIR29B2 in curated interaction databases, through Pathway Commons

MIR29B2 interacts with ADARB1 (BioGRID) [PMID 28431233]; ATF1 (BioGRID) [PMID 28431233]; C1QBP (BioGRID) [PMID 28431233]; CELF1 (BioGRID) [PMID 28431233]; DARS1 (BioGRID) [PMID 28431233]; DDX1 (BioGRID) [PMID 28431233]; DDX21 (BioGRID) [PMID 28431233]; DDX3X (BioGRID) [PMID 28431233]; EIF2AK2 (BioGRID) [PMID 28431233]; EPRS1 (BioGRID) [PMID 28431233]; ERAL1 (BioGRID) [PMID 28431233]; FUS (BioGRID) [PMID 28431233]; HNRNPA0 (BioGRID) [PMID 28431233]; HNRNPA1 (BioGRID) [PMID 28431233]; HNRNPA2B1 (BioGRID) [PMID 28431233]; HNRNPA3 (BioGRID) [PMID 28431233]; HNRNPF (BioGRID) [PMID 28431233]; HNRNPH1 (BioGRID) [PMID 28431233]; HNRNPH2 (BioGRID) [PMID 28431233]; HNRNPH3 (BioGRID) [PMID 28431233]; HNRNPK (BioGRID) [PMID 28431233]; HNRNPL (BioGRID) [PMID 28431233]; HNRNPM (BioGRID) [PMID 28431233]; HNRNPR (BioGRID) [PMID 28431233]; IARS1 (BioGRID) [PMID 28431233].
MIR29B2 interacts with IGF2BP1 (BioGRID) [PMID 28431233]; IGF2BP2 (BioGRID) [PMID 28431233]; IGF2BP3 (BioGRID) [PMID 28431233]; KNOP1 (BioGRID) [PMID 28431233]; LARP7 (BioGRID) [PMID 28431233]; LIN28A (BioGRID) [PMID 28431233]; LIN28B (BioGRID) [PMID 28431233]; LRPPRC (BioGRID) [PMID 28431233]; MARS1 (BioGRID) [PMID 28431233]; MATR3 (BioGRID) [PMID 28431233]; MSI1 (BioGRID) [PMID 28431233]; MSI2 (BioGRID) [PMID 28431233]; MYEF2 (BioGRID) [PMID 28431233]; NOL6 (BioGRID) [PMID 28431233]; NONO (BioGRID) [PMID 28431233]; NUDT21 (BioGRID) [PMID 28431233]; PATL1 (BioGRID) [PMID 28431233]; PDCD11 (BioGRID) [PMID 28431233]; PRMT1 (BioGRID) [PMID 28431233]; PTBP1 (BioGRID) [PMID 28431233]; PTBP3 (BioGRID) [PMID 28431233]; PUF60 (BioGRID) [PMID 28431233]; QARS1 (BioGRID) [PMID 28431233]; RARS1 (BioGRID) [PMID 28431233]; RBM14 (BioGRID) [PMID 28431233].
MIR29B2 interacts with RBM14-RBM4 (BioGRID) [PMID 28431233]; RBM4 (BioGRID) [PMID 28431233]; RTCA (BioGRID) [PMID 28431233]; RTCB (BioGRID) [PMID 28431233]; SF3A1 (BioGRID) [PMID 28431233]; SF3B1 (BioGRID) [PMID 28431233]; SF3B2 (BioGRID) [PMID 28431233]; SF3B3 (BioGRID) [PMID 28431233]; SFPQ (BioGRID) [PMID 28431233]; STRBP (BioGRID) [PMID 28431233]; SUGP2 (BioGRID) [PMID 28431233]; SYNCRIP (BioGRID) [PMID 28431233]; TAF15 (BioGRID) [PMID 28431233]; TRA2A (BioGRID) [PMID 28431233]; TRA2B (BioGRID) [PMID 28431233]; UPF1 (BioGRID) [PMID 28431233]; UTP20 (BioGRID) [PMID 28431233]; YBX1 (BioGRID) [PMID 28431233]; YBX2 (BioGRID) [PMID 28431233]; YBX3 (BioGRID) [PMID 28431233]; ZFR (BioGRID) [PMID 28431233]; ZNF346 (BioGRID) [PMID 28431233].